GO term: negative regulation of centriole elongation
Species: Sus scrofa
Database: Gene Ontology annotations
Description: Any process that stops, prevents or reduces the frequency, rate or extent of centriole elongation.
Identifier: GO:1903723
Synonyms: down regulation of centriole elongation; down-regulation of centriole elongation; downregulation of centriole elongation
Parent terms: is a negative regulation of cell cycle process; is a regulation of centriole elongation
Regulates: negatively regulates centriole elongation
Aspect: biological process
Evidence codes: IEA electronic annotation

Genes annotated directly (2):
- CHMP2A (charged multivesicular body protein 2A): involved in, IEA
- POC5 (POC5 centriolar protein): involved in, IEA
